Gene list: Familial hypertrophic cardiomyopathy
Species: Homo sapiens
Database: Enrichr library Rare Diseases GeneRIF Gene Lists
Set type: genes associated with a disease
Resource: https://www.ncbi.nlm.nih.gov/gene/about-generif

Genes (61):
- ACTC1 (actin alpha cardiac muscle 1)
- CSRP3 (cysteine and glycine rich protein 3)
- PLN (phospholamban)
- TTN (titin)
- NOS3 (nitric oxide synthase 3)
- KCNQ1 (potassium voltage-gated channel subfamily Q member 1)
- MYL2 (myosin light chain 2)
- LAMP2 (lysosome associated membrane protein 2)
- CACNB2 (calcium voltage-gated channel auxiliary subunit beta 2)
- TCAP (titin-cap)
- TRIM63 (tripartite motif containing 63)
- VCL (vinculin)
- MYH6 (myosin heavy chain 6)
- PTPN11 (protein tyrosine phosphatase non-receptor type 11)
- TNNI3 (troponin I3, cardiac type)
- CMA1 (chymase 1)
- MYBPC2 (myosin binding protein C2)
- PRKAG2 (protein kinase AMP-activated non-catalytic subunit gamma 2)
- TNNC1 (troponin C1, slow skeletal and cardiac type)
- TMEM70 (transmembrane protein 70)
- MICU2 (mitochondrial calcium uptake 2)
- MYBPC3 (myosin binding protein C3)
- LMNA (lamin A/C)
- CYP11B2 (cytochrome P450 family 11 subfamily B member 2)
- PPP1R13L (protein phosphatase 1 regulatory subunit 13 like)
- MYPN (myopalladin)
- MYOZ2 (myozenin 2)
- ANKRD1 (ankyrin repeat domain 1)
- FKTN (fukutin)
- CALR (calreticulin)
- MT-TV (mitochondrially encoded tRNA valine)
- EMC7 (ER membrane protein complex subunit 7)
- TNNT2 (troponin T2, cardiac type)
- MYLK2 (myosin light chain kinase 2)
- NOD2 (nucleotide binding oligomerization domain containing 2)
- JPH2 (junctophilin 2)
- TTR (transthyretin)
- DES (desmin)
- CAVIN4 (caveolae associated protein 4)
- FBXO32 (F-box protein 32)
- AGTR1 (angiotensin II receptor type 1)
- FXN (frataxin)
- NNT (nicotinamide nucleotide transhydrogenase)
- CALM3 (calmodulin 3)
- MYL9 (myosin light chain 9)
- TNNT1 (troponin T1, slow skeletal type)
- TPM1 (tropomyosin 1)
- DSP (desmoplakin)
- MYH7 (myosin heavy chain 7)
- AGT (angiotensinogen)
- SCO2 (synthesis of cytochrome C oxidase 2)
- MYL3 (myosin light chain 3)
- CASQ2 (calsequestrin 2)
- HCN4 (hyperpolarization activated cyclic nucleotide gated potassium channel 4)
- FLNC (filamin C)
- ACE (angiotensin I converting enzyme)
- ACTN2 (actinin alpha 2)
- GLA (galactosidase alpha)
- SDHD (succinate dehydrogenase complex subunit D)
- BMP2 (bone morphogenetic protein 2)
- SGCD (sarcoglycan delta)
